Gene set: GOBP_RESPONSE_TO_DSRNA
Species: Homo sapiens
Database: MSigDB 2026.2.Hs, GO biological process
Description: response to dsRNA
Exact source: GO:0043331

Members (40):
- CAMP (cathelicidin antimicrobial peptide)
- CGAS (cyclic GMP-AMP synthase)
- DHX9 (DExH-box helicase 9)
- GRIA1 (glutamate ionotropic receptor AMPA type subunit 1)
- IFIH1 (interferon induced with helicase C domain 1)
- IFIT1 (interferon induced protein with tetratricopeptide repeats 1)
- IFNA10 (interferon alpha 10)
- IFNA14 (interferon alpha 14)
- IFNA16 (interferon alpha 16)
- IFNA17 (interferon alpha 17)
- IFNA2 (interferon alpha 2)
- IFNA21 (interferon alpha 21)
- IFNA4 (interferon alpha 4)
- IFNA5 (interferon alpha 5)
- IFNA6 (interferon alpha 6)
- IFNA7 (interferon alpha 7)
- IFNA8 (interferon alpha 8)
- IFNB1 (interferon beta 1)
- IFNE (interferon epsilon)
- IFNK (interferon kappa)
- IFNW1 (interferon omega 1)
- IRAK3 (interleukin 1 receptor associated kinase 3)
- IRF3 (interferon regulatory factor 3)
- MAVS (mitochondrial antiviral signaling protein)
- MUL1 (mitochondrial E3 ubiquitin protein ligase 1)
- OAS1 (2'-5'-oligoadenylate synthetase 1)
- OAS3 (2'-5'-oligoadenylate synthetase 3)
- PDE12 (phosphodiesterase 12)
- PMAIP1 (phorbol-12-myristate-13-acetate-induced protein 1)
- PQBP1 (polyglutamine binding protein 1)
- RFTN1 (raftlin, lipid raft linker 1)
- RIGI (RNA sensor RIG-I)
- RIOK3 (RIO kinase 3)
- SLC22A4 (solute carrier family 22 member 4)
- SLC3A2 (solute carrier family 3 member 2)
- STING1 (stimulator of interferon response cGAMP interactor 1)
- TICAM1 (TIR domain containing adaptor molecule 1)
- TLR3 (toll like receptor 3)
- ZC3HAV1 (zinc finger CCCH-type containing, antiviral 1)
- ZCCHC3 (zinc finger CCHC-type containing 3)
